GO term: platelet-derived growth factor receptor-beta signaling pathway
Species: Gallus gallus
Database: Gene Ontology annotations
Description: The series of molecular signals initiated by the binding of a ligand to a beta-type platelet-derived growth factor receptor (PDGFbeta) on the surface of a signal-receiving cell, and ending with the regulation of a downstream cellular process, e.g. transcription.
Identifier: GO:0035791
Synonyms: betaPDGF receptor signaling pathway; PDGF receptor-beta signaling pathway; PDGFR-beta signaling pathway; platelet-derived growth factor receptor-beta signalling pathway
Parent terms: is a platelet-derived growth factor receptor signaling pathway
Child terms with annotated genes: regulation of metanephric mesenchymal cell migration by platelet-derived growth factor receptor-beta signaling pathway (1)
Aspect: biological process
Evidence codes: IBA biological aspect of ancestor; IEA electronic annotation

Genes annotated directly (4):
- ABL1 (ABL proto-oncogene 1, non-receptor tyrosine kinase): involved in, IEA
- LOX (lysyl oxidase): involved in, IBA
- PDGFRB (platelet derived growth factor receptor beta): involved in, IEA
- PTPN1 (protein tyrosine phosphatase non-receptor type 1): involved in, IEA
